Organism: Saccharomyces cerevisiae S288C
Source: Gene Ontology annotations
Aspect: biological process
Evidence codes: IBA biological aspect of ancestor; IMP mutant phenotype

Genes annotated directly (3):
- STO1 (Sto1p): involved in, IMP PMID:12756324
- RPO21 (DNA-directed RNA polymerase II core subunit RPO21): involved in, IBA
- CBC2 (nuclear cap-binding protein subunit CBC2): involved in, IMP PMID:12756324

Complexes and other annotated entities (1):
- Nuclear cap-binding complex: involved in, IMP PMID:12756324

GO term: mRNA transcription by RNA polymerase II
The cellular synthesis of messenger RNA (mRNA) from a DNA template by RNA polymerase II, originating at an RNA polymerase II promoter.
Identifier: GO:0042789
Synonyms: mRNA transcription from Pol II promoter; mRNA transcription from RNA polymerase II promoter
Parent terms: is a transcription by RNA polymerase II; is a mRNA transcription
